Compound: BLONANSERIN
Species: Homo sapiens
Database: DGIdb

Targets (4):
- CYP3A4 (cytochrome P450 family 3 subfamily A member 4): PharmGKB
- DRD2 (dopamine receptor D2): inhibitor; ChEMBL, GuideToPharmacology, TTD
- DRD3 (dopamine receptor D3): inhibitor; ChEMBL
- HTR2A (5-hydroxytryptamine receptor 2A): inhibitor; ChEMBL, GuideToPharmacology, TTD
